# parahippocampal gyrus

Organism: Homo sapiens
Source: Harmonizome dataset TISSUES Text-mining Tissue Protein Expression Evidence Scores
Set type: tissue
Association: protein-tissue associations from automated text-mining of biomedical literature
Measurement: association by text-mining

A long convolution on the medial surface of the temporal lobe, forming the lower part of the fornicate gyrus, extending from behind the splenium corporis callosi forward along the dentate gyrus of the hippocampus from which it is demarcated by the hippocampal fissure. The anterior extreme of the gyrus curves back upon itself, forming the uncus, the major location of the olfactory cortex. (BRENDA Tissue and Enzyme Source Ontology, BTO_0004380)

Genes (90):
- CA4 (carbonic anhydrase 4)
- CDH3 (cadherin 3)
- SLC30A6 (solute carrier family 30 member 6)
- SERINC5 (serine incorporator 5)
- ADAT3 (adenosine deaminase tRNA specific 3)
- SMUG1 (single-strand-selective monofunctional uracil-DNA glycosylase 1)
- APOE (apolipoprotein E)
- MFGE8 (milk fat globule EGF and factor V/VIII domain containing)
- COMT (catechol-O-methyltransferase)
- CLSTN2 (calsyntenin 2)
- DGKH (diacylglycerol kinase eta)
- HTR6 (5-hydroxytryptamine receptor 6)
- ELANE (elastase, neutrophil expressed)
- KCNH5 (potassium voltage-gated channel subfamily H member 5)
- DAOA (D-amino acid oxidase activator)
- SLC30A1 (solute carrier family 30 member 1)
- SLC6A3 (solute carrier family 6 member 3)
- ZNF804A (zinc finger protein 804A)
- PRNP (prion protein (Kanno blood group))
- QPRT (quinolinate phosphoribosyltransferase)
- WWC1 (WW and C2 domain containing 1)
- TUBB (tubulin beta class I)
- RD3 (RD3 regulator of GUCY2D)
- ATXN3 (ataxin 3)
- SNN (stannin)
- SGCG (sarcoglycan gamma)
- KCNB2 (potassium voltage-gated channel subfamily B member 2)
- COLQ (collagen like tail subunit of asymmetric acetylcholinesterase)
- ACHE (acetylcholinesterase (Yt blood group))
- CPLX1 (complexin 1)
- SLC30A4 (solute carrier family 30 member 4)
- TET1 (tet methylcytosine dioxygenase 1)
- PRPS1 (phosphoribosyl pyrophosphate synthetase 1)
- PICALM (phosphatidylinositol binding clathrin assembly protein)
- SLC1A2 (solute carrier family 1 member 2)
- CPLX2 (complexin 2)
- ABCC5 (ATP binding cassette subfamily C member 5)
- ATXN7 (ataxin 7)
- HTR1A (5-hydroxytryptamine receptor 1A)
- ECM1 (extracellular matrix protein 1)
- BDNF (brain derived neurotrophic factor)
- MAPT (microtubule associated protein tau)
- TFCP2 (transcription factor CP2)
- SLC25A3 (solute carrier family 25 member 3)
- H6PD (hexose-6-phosphate dehydrogenase/glucose 1-dehydrogenase)
- RICTOR (RPTOR independent companion of MTOR complex 2)
- BIN1 (bridging integrator 1)
- MRI1 (methylthioribose-1-phosphate isomerase 1)
- PVALB (parvalbumin)
- CA1 (carbonic anhydrase 1)
- SLC6A4 (solute carrier family 6 member 4)
- ABCC6 (ATP binding cassette subfamily C member 6)
- DISC1 (DISC1 scaffold protein)
- NAA10 (N-alpha-acetyltransferase 10, NatA catalytic subunit)
- LARGE1 (LARGE xylosyl- and glucuronyltransferase 1)
- CHAT (choline O-acetyltransferase)
- KLK15 (kallikrein related peptidase 15)
- GRM5 (glutamate metabotropic receptor 5)
- SERPINA2 (serpin family A member 2 (gene/pseudogene))
- CDR1 (cerebellar degeneration related 1)
- CDR2 (cerebellar degeneration related protein 2)
- PPP1R1B (protein phosphatase 1 regulatory inhibitor subunit 1B)
- GPR162 (G protein-coupled receptor 162)
- KLK4 (kallikrein related peptidase 4)
- RGS4 (regulator of G protein signaling 4)
- CA2 (carbonic anhydrase 2)
- CGA (glycoprotein hormones, alpha polypeptide)
- GRIA1 (glutamate ionotropic receptor AMPA type subunit 1)
- SYP (synaptophysin)
- GRIN2B (glutamate ionotropic receptor NMDA type subunit 2B)
- DRD3 (dopamine receptor D3)
- CA13 (carbonic anhydrase 13)
- ADAMTS2 (ADAM metallopeptidase with thrombospondin type 1 motif 2)
- RGMA (repulsive guidance molecule BMP co-receptor a)
- INA (internexin neuronal intermediate filament protein alpha)
- PER3 (period circadian regulator 3)
- LBR (lamin B receptor)
- BPI (bactericidal permeability increasing protein)
- CNTN5 (contactin 5)
- MAPK14 (mitogen-activated protein kinase 14)
- TPM3 (tropomyosin 3)
- HELT (helt bHLH transcription factor)
- FMR1 (fragile X messenger ribonucleoprotein 1)
- OPRM1 (opioid receptor mu 1)
- APP (amyloid beta precursor protein)
- PSENEN (presenilin enhancer, gamma-secretase subunit)
- ENO1 (enolase 1)
- TGM1 (transglutaminase 1)
- GAD2 (glutamate decarboxylase 2)
- SP6 (Sp6 transcription factor)
